# Midazolam

Organism: Homo sapiens
Source: Harmonizome dataset HMDB Metabolites of Enzymes
Set type: metabolite
Association: protein-metabolite associations by manual literature curation
Measurement: association by literature curation

Genes (26):
- GABRG1 (gamma-aminobutyric acid type A receptor subunit gamma1)
- GABRA3 (gamma-aminobutyric acid type A receptor subunit alpha3)
- GABRA5 (gamma-aminobutyric acid type A receptor subunit alpha5)
- ABCB1 (ATP binding cassette subfamily B member 1)
- GABRB1 (gamma-aminobutyric acid type A receptor subunit beta1)
- GABRB2 (gamma-aminobutyric acid type A receptor subunit beta2)
- GABRG2 (gamma-aminobutyric acid type A receptor subunit gamma2)
- GABRE (gamma-aminobutyric acid type A receptor subunit epsilon)
- GABRB3 (gamma-aminobutyric acid type A receptor subunit beta3)
- CYP3A5 (cytochrome P450 family 3 subfamily A member 5)
- GABRQ (gamma-aminobutyric acid type A receptor subunit theta)
- GABRA4 (gamma-aminobutyric acid type A receptor subunit alpha4)
- GABRA1 (gamma-aminobutyric acid type A receptor subunit alpha1)
- GABRD (gamma-aminobutyric acid type A receptor subunit delta)
- CYP4B1 (cytochrome P450 family 4 subfamily B member 1)
- GABRP (gamma-aminobutyric acid type A receptor subunit pi)
- GABRR2 (gamma-aminobutyric acid type A receptor subunit rho2)
- GABRA2 (gamma-aminobutyric acid type A receptor subunit alpha2)
- SLC22A1 (solute carrier family 22 member 1)
- GABRG3 (gamma-aminobutyric acid type A receptor subunit gamma3)
- CYP3A4 (cytochrome P450 family 3 subfamily A member 4)
- CYP3A7 (cytochrome P450 family 3 subfamily A member 7)
- GABRR3 (gamma-aminobutyric acid type A receptor subunit rho3)
- GABRR1 (gamma-aminobutyric acid type A receptor subunit rho1)
- CYP2B6 (cytochrome P450 family 2 subfamily B member 6)
- GABRA6 (gamma-aminobutyric acid type A receptor subunit alpha6)

Link: http://www.hmdb.ca/metabolites/HMDB14821
